Leuconostoc citreum: curated Gene Ontology annotations
Source: UniProt-GOA
Evidence codes: IDA direct assay

dextransucrase activity (molecular function, GO:0047849)
- D5FS20 (dextransucrase): enables, IDA PMID:21229247
